Organism: Homo sapiens
Source: Harmonizome dataset Sanger Dependency Map Cancer Cell Line Proteomics
Set type: cell line
Association: gene-cell line associations by differential expression of genes across cell lines
Measurement: protein expression by mass spectrometry

Higher abundance (99):
- ARPC4 (actin related protein 2/3 complex subunit 4)
- TDP1 (tyrosyl-DNA phosphodiesterase 1)
- PSMG1 (proteasome assembly chaperone 1)
- VAMP8 (vesicle associated membrane protein 8)
- CSF3 (colony stimulating factor 3)
- ACSL1 (acyl-CoA synthetase long chain family member 1)
- CTU2 (cytosolic thiouridylase subunit 2)
- ABCB10 (ATP binding cassette subfamily B member 10)
- ILK (integrin linked kinase)
- OSTF1 (osteoclast stimulating factor 1)
- ALOX5AP (arachidonate 5-lipoxygenase activating protein)
- TAOK3 (TAO kinase 3)
- RPS16 (ribosomal protein S16)
- GRN (granulin precursor)
- PYCARD (PYD and CARD domain containing)
- CAT (catalase)
- RPL15 (ribosomal protein L15)
- IER3IP1 (immediate early response 3 interacting protein 1)
- RPL7 (ribosomal protein L7)
- NFRKB (nuclear factor related to kappaB binding protein)
- FUCA1 (alpha-L-fucosidase 1)
- RPS9 (ribosomal protein S9)
- S100A8 (S100 calcium binding protein A8)
- FLJ31662
- S100A9 (S100 calcium binding protein A9)
- ITGB2 (integrin subunit beta 2)
- STXBP2 (syntaxin binding protein 2)
- MEF2D (myocyte enhancer factor 2D)
- IKBKG (inhibitor of nuclear factor kappa B kinase regulatory subunit gamma)
- PCID2 (PCI domain containing 2)
- SYNE2 (spectrin repeat containing nuclear envelope protein 2)
- TTTY16 (testis expressed transcript, Y-linked 16)
- TNPO1 (transportin 1)
- ACTR3 (actin related protein 3)
- RPL13A (ribosomal protein L13a)
- RPL3 (ribosomal protein L3)
- SRP68 (signal recognition particle 68)
- RPS15A (ribosomal protein S15a)
- ERBB2 (erb-b2 receptor tyrosine kinase 2)
- ITGAL (integrin subunit alpha L)
- COG2 (component of oligomeric golgi complex 2)
- CLASP2 (cytoplasmic linker associated protein 2)
- TMEM33 (transmembrane protein 33)
- GNE (glucosamine (UDP-N-acetyl)-2-epimerase/N-acetylmannosamine kinase)
- LOC102723922
- ATXN2 (ataxin 2)
- CHID1 (chitinase domain containing 1)
- AGPAT1 (1-acylglycerol-3-phosphate O-acyltransferase 1)
- RNPEP (arginyl aminopeptidase)
- LOC100129636
- ARPC2 (actin related protein 2/3 complex subunit 2)
- PCYT2 (phosphate cytidylyltransferase 2, ethanolamine)
- TTC17 (tetratricopeptide repeat domain 17)
- COPB2 (coat protein complex I subunit beta 2)
- CNPY3 (canopy FGF signaling regulator 3)
- NUP85 (nucleoporin 85)
- KCNAB2 (potassium voltage-gated channel subfamily A regulatory beta subunit 2)
- DSTYK (dual serine/threonine and tyrosine protein kinase)
- AK2 (adenylate kinase 2)
- EIF4A1 (eukaryotic translation initiation factor 4A1)
- NUP160 (nucleoporin 160)
- MYLK (myosin light chain kinase)
- SAMHD1 (SAM and HD domain containing deoxynucleoside triphosphate triphosphohydrolase 1)
- RAB27A (RAB27A, member RAS oncogene family)
- TOP2B (DNA topoisomerase II beta)
- HSP90AA2P (heat shock protein 90 alpha family class A member 2, pseudogene)
- SNIP1 (Smad nuclear interacting protein 1)
- BOD1L1 (biorientation of chromosomes in cell division 1 like 1)
- RPL35A (ribosomal protein L35a)
- ARPC1B (actin related protein 2/3 complex subunit 1B)
- ASB6 (ankyrin repeat and SOCS box containing 6)
- DNAJC3 (DnaJ heat shock protein family (Hsp40) member C3)
- VPS33B (VPS33B late endosome and lysosome associated)
- UNC13D (unc-13 homolog D)
- FGF2 (fibroblast growth factor 2)
- PSMD12 (proteasome 26S subunit, non-ATPase 12)
- MICAL1 (microtubule associated monooxygenase, calponin and LIM domain containing 1)
- PRKDC (protein kinase, DNA-activated, catalytic subunit)
- RPL6 (ribosomal protein L6)
- ADAMTS2 (ADAM metallopeptidase with thrombospondin type 1 motif 2)
- RPL4 (ribosomal protein L4)
- MAPK14 (mitogen-activated protein kinase 14)
- ASCC1 (activating signal cointegrator 1 complex subunit 1)
- ACTR2 (actin related protein 2)
- CTSG (cathepsin G)
- GINS2 (GINS complex subunit 2)
- ARL8B (ARF like GTPase 8B)
- HSD17B11 (hydroxysteroid 17-beta dehydrogenase 11)
- MYCBP2 (MYC binding protein 2)
- PSMD3 (proteasome 26S subunit, non-ATPase 3)
- PRMT1 (protein arginine methyltransferase 1)
- ASPM (assembly factor for spindle microtubules)
- CNOT11 (CCR4-NOT transcription complex subunit 11)
- SEC23B (SEC23 homolog B, COPII component)
- TPP2 (tripeptidyl peptidase 2)
- TNPO3 (transportin 3)
- POLD1 (DNA polymerase delta 1, catalytic subunit)
- PSMG2 (proteasome assembly chaperone 2)
- PFKL (phosphofructokinase, liver type)

Lower abundance (98):
- RRP15 (ribosomal RNA processing 15 homolog)
- SF3A2 (splicing factor 3a subunit 2)
- NDUFA7 (NADH:ubiquinone oxidoreductase subunit A7)
- AP3S2 (adaptor related protein complex 3 subunit sigma 2)
- LOC105374608 (uncharacterized LOC105374608)
- NAGA (alpha-N-acetylgalactosaminidase)
- ZNF830 (zinc finger protein 830)
- FIP1L1 (factor interacting with PAPOLA and CPSF1)
- VPS26A (VPS26 retromer complex component A)
- AASS (aminoadipate-semialdehyde synthase)
- RIN1 (Ras and Rab interactor 1)
- MKLN1 (muskelin 1)
- BAP1 (BRCA1 associated deubiquitinase 1)
- GADD45GIP1 (GADD45G interacting protein 1)
- PPP1R12A (protein phosphatase 1 regulatory subunit 12A)
- DNTTIP2 (deoxynucleotidyltransferase terminal interacting protein 2)
- SDHAF3 (succinate dehydrogenase complex assembly factor 3)
- HMG20B (high mobility group 20B)
- SRSF9 (serine and arginine rich splicing factor 9)
- MPHOSPH8 (M-phase phosphoprotein 8)
- ABL1 (ABL proto-oncogene 1, non-receptor tyrosine kinase)
- PHB1 (prohibitin 1)
- MBNL1 (muscleblind like splicing regulator 1)
- HNRNPH3 (heterogeneous nuclear ribonucleoprotein H3)
- UTP3 (UTP3 small subunit processome component)
- UVRAG (UV radiation resistance associated)
- TRUB1 (TruB pseudouridine synthase family member 1)
- TXN2 (thioredoxin 2)
- RCN2 (reticulocalbin 2)
- NDUFV2 (NADH:ubiquinone oxidoreductase core subunit V2)
- ZC3H14 (zinc finger CCCH-type containing 14)
- NDUFS4 (NADH:ubiquinone oxidoreductase subunit S4)
- TMPO (thymopoietin)
- NHP2 (NHP2 ribonucleoprotein)
- UBE2H (ubiquitin conjugating enzyme E2 H)
- SNORA49 (small nucleolar RNA, H/ACA box 49)
- MATR3 (matrin 3)
- COQ5 (coenzyme Q5, methyltransferase)
- PHF5A (PHD finger protein 5A)
- OGFOD1 (2-oxoglutarate and iron dependent oxygenase domain containing 1)
- MRPS25 (mitochondrial ribosomal protein S25)
- SYNJ2BP (synaptojanin 2 binding protein)
- UXS1 (UDP-glucuronate decarboxylase 1)
- TRO (trophinin)
- RPS6KA4 (ribosomal protein S6 kinase A4)
- C8orf82 (chromosome 8 open reading frame 82)
- NFYB (nuclear transcription factor Y subunit beta)
- WDR18 (WD repeat domain 18)
- ERCC4 (ERCC excision repair 4, endonuclease catalytic subunit)
- NDUFB8 (NADH:ubiquinone oxidoreductase subunit B8)
- BUD13 (BUD13 spliceosome associated protein)
- GLMN (glomulin)
- TMEM120A (transmembrane protein 120A)
- LEMD3 (LEM domain containing 3)
- NSA2 (NSA2 ribosome biogenesis factor)
- PCBD2 (pterin-4 alpha-carbinolamine dehydratase 2)
- REEP5 (receptor accessory protein 5)
- MBD1 (methyl-CpG binding domain protein 1)
- PROSER2 (proline and serine rich 2)
- NUP35 (nucleoporin 35)
- ISOC2 (isochorismatase domain containing 2)
- MCFD2 (multiple coagulation factor deficiency 2, ER cargo receptor complex subunit)
- PLXNB2 (plexin B2)
- NVL (nuclear VCP like)
- CD58 (CD58 molecule)
- LUC7L (LUC7 like)
- AAMDC (adipogenesis associated Mth938 domain containing)
- AURKB (aurora kinase B)
- MRPS31 (mitochondrial ribosomal protein S31)
- FABP5P11 (fatty acid binding protein 5 pseudogene 11)
- OCIAD2 (OCIA domain containing 2)
- NOL8 (nucleolar protein 8)
- CDK5RAP3 (CDK5 regulatory subunit associated protein 3)
- MRPL27 (mitochondrial ribosomal protein L27)
- LOC646626
- SMIM8 (small integral membrane protein 8)
- VDAC1 (voltage dependent anion channel 1)
- FAM184B (family with sequence similarity 184 member B)
- GOT2 (glutamic-oxaloacetic transaminase 2)
- CCNT1 (cyclin T1)
- RHOC (ras homolog family member C)
- PELP1 (proline, glutamate and leucine rich protein 1)
- RTN4RL2 (reticulon 4 receptor like 2)
- NDUFA2 (NADH:ubiquinone oxidoreductase subunit A2)
- SGSH (N-sulfoglucosamine sulfohydrolase)
- GCSH (glycine cleavage system protein H)
- TRA2A (transformer 2 alpha homolog)
- RBM45 (RNA binding motif protein 45)
- SPR (sepiapterin reductase)
- VAPB (VAMP associated protein B and C)
- GPATCH4 (G-patch domain containing 4 (gene/pseudogene))
- NMRAL1 (NmrA like redox sensor 1)
- UQCC1 (ubiquinol-cytochrome c reductase complex assembly factor 1)
- MARCKS (myristoylated alanine rich protein kinase C substrate)
- DHX29 (DExH-box helicase 29)
- AKAP13 (A-kinase anchoring protein 13)
- LOC100131795
- MEF2B (myocyte enhancer factor 2B)

Gene list: MONO-MAC-6
cell line derived from Acute Myeloid Leukemia Tumour (Cell Model Passports, SIDM01023)
Link: https://cellmodelpassports.sanger.ac.uk/passports/SIDM01023
